Organism: Homo sapiens
Source: Harmonizome dataset NURSA Protein Complexes
Set type: protein complex
Association: protein-protein complex associations by identification of protein in complex recovered using IP-MS
Measurement: protein complex by immuno-precipitation followed by mass spectrometry

Genes (347):
AARS1, ABCF1, ACIN1, ACLY, ACTB, ACTBL2, ACTC1, ACTL6A, ACTN4, AGR2, AHNAK, AIMP1, ALDOA, ALYREF, ANXA1, ANXA2, ANXA4, ANXA5, APOA1, APOC3, ATP5F1A, B3GLCT, BCLAF1, C3, CAD,
CALM3, CALU, CAPZB, CCAR1, CCAR2, CCDC186, CCDC6, CCDC85B, CCP110, CCT2, CCT3, CCT4, CCT5, CCT6A, CCT7, CCT8, CDC5L, CDK5RAP2, CEP170, CEP97, CFDP1, CFL1, CKB, CLIP1, CLTC,
CLU, COPZ1, CPSF6, CSTF2, CYP24A1, DARS1, DCD, DDB1, DDX17, DDX20, DDX21, DDX3X, DDX3Y, DDX46, DDX5, DEK, DHX9, DLST, DSC3, DSG1, DSP, DYNC1I2, DYNC1LI1, EEF1A1, EEF1A2,
EEF1B2P3, EEF1D, EEF1G, EFHD2, EHD1, EHD3, EIF4B, EIF4G1, EIF5B, ELOB, ENO1, EPPK1, EPRS1, EXOSC10, EXOSC2, FASN, FGA, FGB, FGG, FHL2, FLG, FLII, FLNA, FTH1, FUBP1,
GAPDH, GARS1, GEMIN4, GEMIN5, GEMIN6, GSE1, GSN, H1-1, H1-10, H1-3, H2AC8, H2BC10, H4C16, HCFC1, HMG20A, HMGA1, HMGN1, HNRNPA0, HNRNPA1, HNRNPA2B1, HNRNPA3, HNRNPAB, HNRNPC, HNRNPK, HNRNPM,
HNRNPR, HNRNPU, HSP90AA1, HSP90AB1, HSP90B1, HSPA1B, HSPA1L, HSPA4, HSPA5, HSPA6, HSPA8, HSPA9, HSPB1, HSPD1, HSPH1, IARS1, IGF2BP3, ILF2, IPO7, IQGAP1, JPT2, JUP, KARS1, KHSRP, KIF5B,
KPNB1, LARS1, LDHA, LDHB, LGALS3, LGALS7, LIG3, LMNA, LOC100130283, LRRFIP1, LUC7L3, MAP4, MAP7, MATR3, MKI67, MTA2, MYH10, MYH9, MYL12A, MYL9, NACA, NASP, NCOA3, NDRG1, NME8,
NOLC1, NOP2, NPM1, NUCLEOLIN, NUDC, NUDT21, NUMA1, OGDH, OGDHL, OSBPL3, OSBPL6, PABPC1, PARD3, PARP1, PAWR, PCBP1, PCBP2, PCMT1, PCMTD1, PCMTD2, PCNA, PDAP1, PDE4DIP, PDIA3, PDXDC1,
PFN1, PGAM1, PHGDH, PKM, PKP1, PKP3, PLIN3, PLOD3, POLDIP3, POLR1G, POLR2A, PPIA, PPIB, PPP1CA, PPP1CB, PPP1CC, PPP1R13B, PPP1R2, PPP2R3B, PRDX1, PRDX2, PRKAR2A, PRKCSH, PRPF8, PSMD4,
PTCHD3, PUF60, RAB18, RAB33B, RACGAP1, RAD50, RASSF7, RBM15, RBM17, RBMXL1, RECQL, RFC1, RFC2, RFC3, RFC4, RFC5, RPL11, RPL12, RPL18, RPL19, RPL22, RPL23A, RPL24, RPL29, RPL3,
RPL31, RPL4, RPL5, RPL7A, RPL8, RPLP0, RPLP1, RPLP2, RPS13, RPS18, RPS19, RPS25, RPS27A, RPS3, RPS3A, RPSA, RRM2, RSL1D1, RUVBL1, RUVBL2, S100A13, SAFB, SAPCD2, SART1, SATB1,
SATB2, SCRIB, SEC16A, SELENOH, SERBP1, SERPINA1, SET, SF3A1, SF3B1, SF3B3, SFN, SFPQ, SH3GL1, SLTM, SMARCC2, SMC1A, SMN1, SMN2, SNRNP200, SNRPA1, SNRPD3, SNRPE, SPTBN1, SRP14, SRRM1,
SRRM2, SRSF6, STIP1, STMN1, SUB1, SUGT1, TAGLN2, TAGLN3, TARDBP, TCOF1, TCP1, THRAP3, TKT, TLN1, TMPO, TOMM34, TOP1, TOP2A, TOP2B, TOX4, TP53BP2, TPD52, TPI1, TPM3, TPR,
TRIM21, TRIM28, TRPS1, TUBA1B, TUBA3E, TUBB, TUBB4B, TUBB6, TXN, UBA1, UBL4A, VARS1, VASP, VCL, VIM, VRK1, WTAP, YBX1, YWHAE, YWHAZ, ZBTB7A, ZNF638

Gene set: BL4015 (PPP1R13B)
